Organism: Homo sapiens
Source: Enrichr library Rare Diseases GeneRIF ARCHS4 Predictions
Set type: genes associated with a disease
Resource: https://www.ncbi.nlm.nih.gov/gene/about-generif

Genes (200):
ATF3, DRAM1, BCL3, SERPINB2, CLDN23, FFAR3, SIGLEC1, TOM1, ACOD1, IL1B, ADAMDEC1, CASP5, PTGS2, CTSL, CREG1, CCRL2, PIM3, CXCL1, C1QA, ABTB2, GPR84, NFKB2, IL10RA, SLC2A6, GM2A,
CTSD, CCR5, PLEKHO1, FCER1G, ACP5, GPR132, CD274, CD4, SEMA6B, IFIT3, BCL2A1, SQOR, BATF2, PFKFB3, MSC, CLEC5A, IFI30, TNFAIP2, STAB1, UNC93B1, EHD1, IFI35, PML, GBP1, NPL,
TRIP10, CCL3L3, RASSF4, ACSL1, CCL3L1, S100A11, IL6, CXCL8, LHFPL2, TNFSF9, FTH1, CTSB, SLC7A7, OSCAR, CD14, IFIH1, CTSZ, GRAMD1A, LACTB, KCNN4, CD40, MMP9, CSF1R, NR1H3, TLR2,
COXFA4L3, STX11, FLVCR2, SIGLEC9, CXCL3, C3AR1, NPC2, IRAK2, TNF, METRNL, PILRA, C1QC, LILRB2, PLAUR, VSIG4, IL10, CEBPB, SLC15A3, TNFRSF1B, PTPN1, SRC, NFKBIE, RNASE1, LILRB5, GRN,
IL27, MGAT1, NFKB1, SLC43A2, IER3, CMKLR1, CHMP4B, CCL3, APOL2, SPHK1, CYP1B1, TNIP3, PIK3R5, GBP2, HEXB, NINJ1, CD68, MAPKAPK2, TYROBP, SLAMF7, MVP, EMILIN2, CMPK2, LITAF, HCK,
DHX58, FNIP2, XXBAC-BPG116M5.17, FOLR2, SUSD6, RAB20, CAPG, NIPAL4, SIRPA, CCR1, LGALS9, CXCL2, ACP2, MOB3C, ANPEP, SLC49A3, MAN2B1, SPSB1, P2RY6, ADORA2A, ICAM1, WI2-1896O14.1, INSIG1, LILRB1, CTSH,
TYMP, SOD2, SOCS1, PLEKHO2, IL15RA, RNF19B, ZC3H12A, SOCS3, SLAMF1, PSAP, OASL, TICAM1, IL1RN, LGMN, KMO, SBNO2, ADA2, IFNGR2, FCGRT, RAB7B, PLA2G7, RELB, ABCD1, ADGRE2, FTL,
RASL11A, TNFAIP8, P2RX7, LAMP1, HELZ2, TMEM51, MAP2K3, VAV1, LY96, CD163, ARHGAP31, CLCF1, LAP3, C5AR1, CXCL16, AMPD3, NEURL3, IRF5, MMP19, CD63, TRAF1, FUCA1, MS4A7, TNIP1, LILRB4

Gene set: Carotid body tumor
